# Highly expressed in Endothelial cell lymphatic

Organism: Rattus norvegicus
Source: miEAA, Cellular miRNAome Highly expressed mature

microRNAs (12):
rno-miR-92a-3p, rno-miR-21-5p, rno-miR-10a-5p, rno-miR-100-5p, rno-miR-126a-5p, rno-miR-127-3p, rno-miR-10b-5p, rno-miR-191a-5p, rno-miR-22-3p, rno-let-7c-5p, rno-miR-99b-5p, rno-miR-27a-3p
